Gene list: Choroideremia
Species: Homo sapiens
Database: Enrichr library Rare Diseases GeneRIF Gene Lists
Set type: genes associated with a disease
Resource: https://www.ncbi.nlm.nih.gov/gene/about-generif

Genes (15):
- ABCA4 (ATP binding cassette subfamily A member 4)
- CHM (CHM Rab escort protein)
- CNGB3 (cyclic nucleotide gated channel subunit beta 3)
- CYP4V2 (cytochrome P450 family 4 subfamily V member 2)
- EGFR (epidermal growth factor receptor)
- FOXO3 (forkhead box O3)
- NMNAT1 (nicotinamide nucleotide adenylyltransferase 1)
- OAT (ornithine aminotransferase)
- RAB7A (RAB7A, member RAS oncogene family)
- RP1 (RP1 axonemal microtubule associated)
- RP2 (RP2 activator of ARL3 GTPase)
- RPE65 (retinoid isomerohydrolase RPE65)
- SPATA7 (spermatogenesis associated 7)
- STAT3 (signal transducer and activator of transcription 3)
- USH2A (usherin)
